Organism: Caenorhabditis elegans
Source: WormBase anatomy annotations

Genes expressed here (2):
- pag-3 (Zinc finger protein GFI1 homolog pag-3): WBPaper00005229
- mab-5 (Homeobox protein mab-5): WBPaper00001798

Structure: P9.aap
post-embryonic cell of pedigree P9.aap
Identifier: WBbt:0007272
Parent terms: is a post-embryonic cell
